Organism: Nakaseomyces glabratus CBS 138
Source: Gene Ontology annotations
Aspect: biological process
Evidence codes: IEA electronic annotation

Genes annotated directly (1):
- CAGL0B02035g: acts upstream of or within, IEA

Further genes annotated to more specific terms (1):
CAGL0F00671g

GO term: actin filament bundle assembly
The assembly of actin filament bundles; actin filaments are on the same axis but may be oriented with the same or opposite polarities and may be packed with different levels of tightness.
Identifier: GO:0051017
Parent terms: is a cellular component assembly; is a actin filament bundle organization
Child terms with annotated genes: parallel actin filament bundle assembly (1)
